cytoplasmic side of endoplasmic reticulum membrane
Sus scrofa, Gene Ontology annotations

The leaflet of the endoplasmic reticulum membrane that faces the cytoplasm, including any protein embedded in, attached to, or peripherally associated with it.

Identifier: GO:0098554
Parent terms: is a cytoplasmic side of membrane; part of endoplasmic reticulum membrane
Child terms with annotated genes: cytoplasmic side of rough endoplasmic reticulum membrane (27)
Aspect: cellular component
Evidence codes: IBA biological aspect of ancestor; IEA electronic annotation

Genes annotated directly (1):
- SPPL2B (signal peptide peptidase like 2B): is active in, IBA

Genes annotated directly: is active in, IEA (12):
SPTSSA, KDSR, ALG13, GDF1, SPTLC2, CERS5, SPTLC1, HMGCR, DEGS1, FDFT1, ALG2, ALG5

Genes annotated directly: is active in, IBA | located in, IEA (5):
OTULINL, SPPL2C, SPPL2A, SPPL3, HM13

Genes annotated directly: located in, IEA (4):
- EPM2AIP1 (EPM2A interacting protein 1)
- ITPR3 (inositol 1,4,5-trisphosphate receptor type 3)
- PTPN1 (protein tyrosine phosphatase non-receptor type 1)
- EPM2A (EPM2A glucan phosphatase, laforin)

Further genes annotated to more specific terms (25):
RPL10, RPL11, RPL14, RPL22, RPL23, RPL27, RPL29, RPL31, RPL32, RPL35, RPL36AL, RPL6, RPS15, RPS16, RPS17, RPS18, RPS20, RPS21, RPS23, RPS26, RPS28, RPS29, RPS3, RPSA, UBA52
